# Hemolytic anemia due to glutathione reductase deficiency

Organism: Homo sapiens
Source: Orphanet rare diseases and associated genes

A rare hemolytic anemia due to hexose monophosphate shunt and glutathione metabolism anomalies characterized by nearly complete absence of glutathione reductase activity in erythrocytes. Most of the patients present with favism and early-onset cataracts. Severe neonatal jaundice associated with unconjugated hyperbilirubinemia has also been reported.

Associated genes (1):
- GSR (glutathione-disulfide reductase): disease-causing germline mutation(s), PMID:17185460

Identifier: ORPHA:90030
Parent terms: is a Hemolytic anemia due to hexose monophosphate shunt and glutathione metabolism anomalies
